# hsa-miR-378f

Organism: Homo sapiens
Source: Harmonizome dataset TargetScan Predicted Nonconserved microRNA Targets
Set type: microRNA
Association: target gene-microRNA associations predicted using nonconserved miRNA seed sequences
Measurement: association by computational motif search

Genes (373):
RPN2, SDAD1, CDAN1, CNNM4, CHAMP1, PRR20E, VPS53, GPN1, C4orf46, PRR20D, SOST, GZMB, DMRT1, PRR20C, PRR20B, KRT24, ARFGAP3, NCAPG, YAF2, ZFPM2, ELAC1, RBM12, KBTBD7, TRIAP1, PTGES3,
ESYT3, EPB41L3, PRR20A, SPATA3, AKAP19, AGK, AFF1, PROK2, WDR31, CTTNBP2, MPP3, PLCXD2, KCNIP1, RAB6D, PRDM7, COL6A2, KDSR, NEUROD4, TRAF6, MUCL3, UTY, ZNF510, GPR156, RP1L1, PSMA1,
CCR7, DCTPP1, CELSR3, DHX36, SLC7A6, MATCAP1, ADCY2, PCSK6, NUAK2, RSPH1, PIK3CG, KRT74, SLC7A6OS, CHST2, KIR2DS5, KIR2DS3, PKD1L2, PGLYRP4, DHX58, CRLS1, IP6K3, LETM1, LY6K, IL33, TSHR,
NEK1, CCNP, PSMC2, CPD, ESRP2, SLC9A8, GABRG2, WFDC12, POLR2L, MMP8, SGCZ, NMNAT1, PDE6G, VWA1, WDR64, LRP2, SLC25A6, LIPG, TMEM245, PRR23C, EEIG1, LCE1C, RBBP9, RAPGEF6, ZNF557,
TLE2, SHE, SLC44A5, LIX1, JADE3, MTAP, IPO4, CCDC125, ZFP36L2, NKX3-1, CHP2, RASAL1, FCGR1A, LINC02914, CHRNA10, TRAF5, ACSF3, PI4K2A, IRGQ, VSIG1, ZNF599, UBQLN4, PRKCH, NDP, RIMS4,
OAS3, SLC6A1, NCAN, CAMKV, CCDC117, DNAJB5, RAMP1, SPDYE5, SLC20A2, IL17RD, VXN, CACNG8, SLC45A2, LPCAT4, PHF7, DCK, TWF1, NUP58, CERS3, AQP8, JMJD8, CYP8B1, PRDM9, PEF1, GAB3,
WDFY3, RAB6A, UHRF1, PEBP1, CDC42BPA, TUBGCP5, ZC3H7B, CCDC174, DSCAM, OLIG1, SCML1, DNAJC18, MSI2, CCDC102A, NCBP2, ALPG, STON1-GTF2A1L, TBC1D12, PTPRT, HM13, COMMD10, GTF2A1L, LINC01205, ALDH3A2, RNF213,
EML6, FSIP1, ATXN7L3B, RAB10, ZDHHC12, FOXQ1, APOBEC2, SRP19, TMPRSS13, ABCF2, CD180, ARHGEF37, PRPSAP2, MSH3, RBX1, ANP32E, C10orf88, COX15, FBXO40, SIRPB1, TYW3, CDIP1, TYMSOS, PDXP, TBC1D24,
DPY19L4, CNTN5, PALS2, GET1, ACP1, PURB, DTYMK, GNA13, ZNF821, PIM2, ARL10, NAPG, SASH3, GPR180, MAOA, ZNF134, USP6NL, KMT5B, EXOC2, ADAR, SSPN, GRM6, GUCA1A, NDFIP2, ACOT13,
MAPK9, SLC25A13, SMIM5, RANBP6, CYP7B1, STAM2, RNF150, PLCB1, HNRNPLL, SEPSECS, CTNNA1, GYS1, TAF9B, GSPT2, POMT2, TAGAP, EMB, CYGB, CRIPTO, IQSEC1, VPS35, AKAP11, ERAP1, TOR1AIP2, PKDCC,
RIC1, TSPYL4, ZNF248, PARP12, GPT2, GFPT2, PHF2, SRGAP2, HIPK3, GOLPH3L, INTS6, ITPRIPL2, FAABTP, NEK4, LEPR, CCDC3, FLT1, HOXB4, SLC2A1, CIPC, BAALC, MOB3B, DMXL2, BBS1, TRIM66,
CAMK1G, BORCS5, ZNF189, OR6A2, RIPPLY1, HOOK3, NRL, GLIS3, ADAMDEC1, ZNF595, PRDM11, LINC02908, TNFRSF10D, GPNMB, TRDMT1, STK35, ZNF263, CC2D2B, CRACDL, DEDD, PDE11A, MSR1, RFXAP, PTPN11, ZNF317,
KCNN3, AGTPBP1, EDEM1, SYNPO2, PSMA5, LPCAT2, ZNF623, ANKRD13C, TBC1D30, CCDC22, TTR, UBL4A, SERINC1, GPCPD1, IGFBP4, POLR2C, ZNF674, ZNF705D, MBNL2, TACC1, KRTAP4-12, EPM2A, ADGRE5, ENOSF1, DIPK2B,
ICE2, RLIG1, ADORA1, HARS1, SYT6, OR7D2, AHCTF1, NELL1, TOMM20L, QKI, LYSET, SLC26A5, CISH, SMOC1, CAPRIN2, PRH2, KIF2A, PAFAH1B1, PAK3, GEMIN7, SINHCAF, PITPNA, ARID5B, ANK3, RDH10,
DNAJC6, NT5DC1, PAICS, TUFM, ARAP2, TRIB2, AMACR, ZNF649, C4orf33, MYO1F, NOX4, TRIM44, ARL8B, WSB2, ZHX1, PEX5, ZSWIM5, ZXDB, KPTN, RNF125, S1PR1, CHRNA4, CAVIN1

Link: http://www.targetscan.org/cgi-bin/targetscan/vert_70/targetscan.cgi?mirg=hsa-miR-378f
